Organism: Homo sapiens
Source: Harmonizome dataset Rummagene Transcription Factor Associations 2026
Set type: transcription factor
Association: gene-transcription factor associations from automated text-mining of biomedical literature
Measurement: association by text-mining

Genes (46):
- AKAP8L (A-kinase anchoring protein 8 like)
- DMRTC2 (DMRT like family C2)
- ELK1 (ETS transcription factor ELK1)
- FERD3L (Fer3 like bHLH transcription factor)
- FOXA1 (forkhead box A1)
- FOXA3 (forkhead box A3)
- FOXP1 (forkhead box P1)
- FOXP2 (forkhead box P2)
- GTF2IRD1 (GTF2I repeat domain containing 1)
- HMG20B (high mobility group 20B)
- KLF13 (KLF transcription factor 13)
- MBD2 (methyl-CpG binding domain protein 2)
- MYT1 (myelin transcription factor 1)
- NR1H2 (nuclear receptor subfamily 1 group H member 2)
- NR2C2 (nuclear receptor subfamily 2 group C member 2)
- OTP (orthopedia homeobox)
- OVOL1 (ovo like transcriptional repressor 1)
- POU2F1 (POU class 2 homeobox 1)
- REXO4 (RNA exonuclease 4)
- RFX1 (regulatory factor X1)
- SEBOX (SEBOX homeobox)
- TBX15 (T-box transcription factor 15)
- TCF20 (transcription factor 20)
- TERF1 (telomeric repeat binding factor 1)
- THAP1 (THAP domain containing 1)
- THYN1 (thymocyte nuclear protein 1)
- VSX2 (visual system homeobox 2)
- ZFP69 (ZFP69 zinc finger protein)
- ZIK1 (zinc finger protein interacting with K protein 1)
- ZNF143 (zinc finger protein 143)
- ZNF154 (zinc finger protein 154)
- ZNF174 (zinc finger protein 174)
- ZNF274 (zinc finger protein 274)
- ZNF333 (zinc finger protein 333)
- ZNF33B (zinc finger protein 33B)
- ZNF398 (zinc finger protein 398)
- ZNF483 (zinc finger protein 483)
- ZNF565 (zinc finger protein 565)
- ZNF582 (zinc finger protein 582)
- ZNF620 (zinc finger protein 620)
- ZNF639 (zinc finger protein 639)
- ZNF681 (zinc finger protein 681)
- ZNF689 (zinc finger protein 689)
- ZNF71 (zinc finger protein 71)
- ZNF763 (zinc finger protein 763)
- ZNF821 (zinc finger protein 821)

Gene set: PMC12464728-HSR2-8-e71283-s008.pdf-365-CREBZF_CREBZF
Study: PMC12464728
